positive regulation of protein export from nucleus
Homo sapiens, miEAA, miRPathDB GO Biological process mature

microRNAs (9):
hsa-miR-223-3p, hsa-miR-550a-3p, hsa-miR-155-3p, hsa-miR-200c-5p, hsa-miR-100-5p, hsa-miR-484, hsa-miR-877-3p, hsa-miR-26a-1-3p, hsa-miR-221-3p
